# N,N-dimethylaniline monooxygenase activity

Organism: Caenorhabditis elegans
Source: Gene Ontology annotations
Aspect: molecular function
Evidence codes: IEA electronic annotation

Catalysis of the reaction: N,N-dimethylaniline + NADPH + H+ + O2 = N,N-dimethylaniline N-oxide + NADP+ + H2O.

Genes annotated directly: enables, IEA (7):
- C01H6.4 (Flavin-containing monooxygenase)
- fmo-4 (Flavin-containing monooxygenase)
- fmo-5 (Flavin-containing monooxygenase)
- fmo-2 (Flavin-containing monooxygenase)
- fmo-1 (Flavin-containing monooxygenase)
- fmo-3 (Flavin-containing monooxygenase)
- C46H11.2 (Flavin-containing monooxygenase)

Identifier: GO:0004499
Synonyms: dimethylaniline monooxygenase (N-oxide-forming) activity; methylphenyltetrahydropyridine N-monooxygenase activity
Parent terms: is a oxidoreductase activity, acting on paired donors, with incorporation or reduction of molecular oxygen, NAD(P)H as one donor, and incorporation of one atom of oxygen
